Echinops telfairi: curated Gene Ontology annotations
Source: UniProt-GOA
Evidence codes: ISS sequence or structural similarity

FAR/SIP/STRIPAK complex (cellular component, GO:0090443)
- CTTNBP2 (Cortactin-binding protein 2): part of, ISS

caveola (cellular component, GO:0005901)
- CAV1 (Caveolin-1): located in, ISS
- CAV2 (Caveolin-2): located in, ISS PMID:15703204

cell surface (cellular component, GO:0009986)
- ADRA2B (Alpha-2B adrenergic receptor): located in, ISS

cytoplasm (cellular component, GO:0005737)
- CAV1: located in, ISS

dendritic spine (cellular component, GO:0043197)
- CTTNBP2: located in, ISS

endosome (cellular component, GO:0005768)
- CAV1: located in, ISS

membrane raft (cellular component, GO:0045121)
- CAV1: located in, ISS

mitochondrial inner membrane (cellular component, GO:0005743)
- MT-ND4L (NADH-ubiquinone oxidoreductase chain 4L): located in, ISS

perinuclear region of cytoplasm (cellular component, GO:0048471)
- CAV2: located in, ISS PMID:18081315

pi-body (cellular component, GO:0071546)
- ASZ1 (Ankyrin repeat, SAM and basic leucine zipper domain-containing protein 1): located in, ISS

plasma membrane (cellular component, GO:0005886)
- CAV1: located in, ISS
- ADRA2B: located in, ISS

plasma membrane raft (cellular component, GO:0044853)
- CAV2: located in, ISS PMID:15569306

respiratory chain complex I (cellular component, GO:0045271)
- MT-ND4L: part of, ISS

D1 dopamine receptor binding (molecular function, GO:0031748)
- CAV2: enables, ISS PMID:15569306

NADH dehydrogenase (ubiquinone) activity (molecular function, GO:0008137)
- MT-ND4L: enables, ISS

oxysterol binding (molecular function, GO:0008142)
- CAV1: enables, ISS

T cell costimulation (biological process, GO:0031295)
- CAV1: involved in, ISS

caveola assembly (biological process, GO:0070836)
- CAV2: involved in, ISS PMID:12633858

endoplasmic reticulum organization (biological process, GO:0007029)
- CAV2: involved in, ISS

male meiotic nuclear division (biological process, GO:0007140)
- ASZ1: involved in, ISS

mitochondrion organization (biological process, GO:0007005)
- CAV2: involved in, ISS

negative regulation of endothelial cell proliferation (biological process, GO:0001937)
- CAV2: involved in, ISS

obsolete vesicle docking (biological process, GO:0048278)
- CAV2: involved in, ISS PMID:12743374

positive chemotaxis (biological process, GO:0050918)
- MET (Hepatocyte growth factor receptor): involved in, ISS

positive regulation of dopamine receptor signaling pathway (biological process, GO:0060161)
- CAV2: involved in, ISS PMID:15569306

positive regulation of endothelial cell chemotaxis (biological process, GO:2001028)
- MET: involved in, ISS

receptor internalization (biological process, GO:0031623)
- CAV1: involved in, ISS

semaphorin-plexin signaling pathway (biological process, GO:0071526)
- MET: involved in, ISS

skeletal muscle fiber development (biological process, GO:0048741)
- CAV2: involved in, ISS

spermatogenesis (biological process, GO:0007283)
- ASZ1: involved in, ISS

transposable element silencing (biological process, GO:0010526)
- ASZ1: involved in, ISS

vesicle fusion (biological process, GO:0006906)
- CAV2: involved in, ISS PMID:12743374
